impaired cued conditioning behavior
Rattus norvegicus, Rat Genome Database, Mammalian Phenotype annotations

decrease in the ability of an animal to learn and remember an association between an aversive experience (the unconditioned stimulus (US), usually a shock) and a neutral stimulus (the conditioned stimulus (CS), usually an auditory cue or light flash)

Identifier: MP:0009456
Synonyms: decreased cued conditioning behavior; impaired cued conditioning behaviour; impaired cued fear conditioning
Parent terms: is a abnormal cued conditioning behavior; is a impaired conditioning behavior

Genes whose perturbation gives this phenotype (1):
- Nrg1 (neuregulin 1): PMID:23022220
